NITRAZEPAM
Homo sapiens, Probes & Drugs

Targets (20):
- HPGD (15-hydroxyprostaglandin dehydrogenase): biochemical pActivity 4.6
- GABRG3 (gamma-aminobutyric acid type A receptor subunit gamma3): positive allosteric modulator
- GABRQ (gamma-aminobutyric acid type A receptor subunit theta): positive allosteric modulator
- GABRA5 (gamma-aminobutyric acid type A receptor subunit alpha5): positive allosteric modulator
- GABRE (gamma-aminobutyric acid type A receptor subunit epsilon): positive allosteric modulator
- LMNA (lamin A/C): biochemical pActivity 5.45
- GABRD (gamma-aminobutyric acid type A receptor subunit delta): positive allosteric modulator
- PDE4D (phosphodiesterase 4D): biochemical pActivity 4.52
- GABRG2 (gamma-aminobutyric acid type A receptor subunit gamma2): biochemical pActivity 7.42
- GABRA6 (gamma-aminobutyric acid type A receptor subunit alpha6): positive allosteric modulator
- GABRA4 (gamma-aminobutyric acid type A receptor subunit alpha4): biochemical pActivity 7.42
- GABRG1 (gamma-aminobutyric acid type A receptor subunit gamma1): positive allosteric modulator
- GABRA2 (gamma-aminobutyric acid type A receptor subunit alpha2): biochemical pActivity 7.42
- GABRB3 (gamma-aminobutyric acid type A receptor subunit beta3): positive allosteric modulator
- GABRB1 (gamma-aminobutyric acid type A receptor subunit beta1): biochemical pActivity 7.42
- GABRP (gamma-aminobutyric acid type A receptor subunit pi): positive allosteric modulator
- GABRB2 (gamma-aminobutyric acid type A receptor subunit beta2): positive allosteric modulator
- GABRA1 (gamma-aminobutyric acid type A receptor subunit alpha1): antagonist; biochemical pActivity 7.66
- SCN1A (sodium voltage-gated channel alpha subunit 1): other
- GABRA3 (gamma-aminobutyric acid type A receptor subunit alpha3): biochemical pActivity 7.42
